Organism: Mus musculus
Source: Gene Ontology annotations
Aspect: molecular function
Evidence codes: IBA biological aspect of ancestor; IDA direct assay; IEA electronic annotation; IMP mutant phenotype; ISO sequence orthology; ISS sequence or structural similarity

Genes annotated directly (2):
- Wars1 (tryptophanyl-tRNA synthetase1): enables, IMP PMID:12060739; IDA (part of tryptophanyl-tRNA aminoacylation) PMID:19941862; IEA; ISS; 2 more
- Wars2 (tryptophanyl tRNA synthetase 2 (mitochondrial)): enables, IEA; ISS; IBA; ISO

GO term: tryptophan-tRNA ligase activity
Catalysis of the reaction: ATP + L-tryptophan + tRNA(Trp) = AMP + diphosphate + L-tryptophanyl-tRNA(Trp).
Identifier: GO:0004830
Synonyms: tryptophanyl-tRNA synthetase activity
Parent terms: is a aminoacyl-tRNA ligase activity
